# SM3L

Organism: Caenorhabditis elegans
Source: Alliance of Genome Resources curated wild-type expression

male-specific sex myoblast, third, left, of pedigree M.vlpaa.

Genes expressed here (3):
- cye-1 (G1/S-specific cyclin-E): (Nematoda Life Stage, immunohistochemistry) PMID:12606285
- dig-1 (Mesocentin): (Nematoda Life Stage, in situ reporter) PMID:16887823
- egl-15 (Myoblast growth factor receptor egl-15;receptor protein-tyrosine kinase): (Nematoda Life Stage, immunohistochemistry) PMID:15115754

Identifier: WBbt:0007817
Parent terms: is a male sex myoblast
